Transcription factor: ZBTB16 (zinc finger and BTB domain containing 16)
Species: Homo sapiens
Database: ChEA3 tissue library, pancreas
Content: genes co-expressed with the factor in samples of this tissue

Co-expressed genes (300):
RNF112, CCDC144CP, ARHGEF15, OR1X1P, TMEM255B, CDH23, SH3TC1, TSC22D3, RP11-574E24.3, ZNF423, TNXB, MUC12, ADGRD1, CTD-3088G3.8, GGT5, KLK2, P2RX7, INMT, HRH2, KCNMB1, CHRD, TFCP2L1, MAP3K6, KANK3, MROH7,
PTGIR, DIPK2B, RGS12, ELN, FES, JAM2, ZNF611, DACT3, STARD9, USHBP1, GOLGA6L2, FILIP1, ASPA, HIF3A, NOS1, CSF3R, C5AR2, FLT4, CSDC2, CCDC171, ARID5A, IL12RB1, PHYHIP, CCDC180, RP11-260N14.1,
SYNE3, SEPTIN4, MOV10L1, SHROOM4, GS1-124K5.9, TANGO2, LILRA6, KRT17P1, NRXN2, OPN4, WFDC1, CPAMD8, RBMS3, TG, ARHGAP22, ANKK1, TPM3P9, SCNN1G, OR4G3P, SIGLEC10, PRAM1, PYGM, CGB5, LIMS2, U82695.9,
KRT16P6, MYL2, MROH7-TTC4, KRT14, CGB3, PLXNA4, MST1, DRC3, KLHL6, ACOT11, ACSBG1, ALOX15B, SLC27A3, FER1L5, CFLAR, ABCA6, DNAH17, COLEC12, NOTCH4, KRT26, CCDC169, PEAK1, CLEC2D, LILRB4, SPN,
GALNT17, BOC, ALPK1, CLK3, DCHS1, BCAS3, PDE1B, CROCCP3, ADCY4, CROCC, KRT16P3, WASH6P, ITGA7, SPARCL1, LDHAL6CP, KCNJ15, TMC3, EDN2, BNC2, PABIR3, HMCN2, SCARF1, PRELP, GOLGA2P9, CFAP74,
MYO15A, CGB2, PGM5, CCDC66, TLR2, TMTC1, ZNF44, PCSK7, RDH16, CCDC30, GRM6, EFCAB6, PODNL1, RP11-1023L17.2, RILPL1, GRIK3, IRAG1, LILRB5, WASH2P, GAS7, MYOM3, ADAM33, GSTM2, DNM1P46, ARHGAP28,
TEX35, ADAMTS10, IGFN1, ADGRE2, UBAP1L, SPTLC3, ZNF37BP, RGMA, ZNF765, NOS3, HEMK1, NOPCHAP1, RIMS1, PLEKHA4, ZNF445, LAIR1, ZC3H12D, TSPOAP1, RNASE10, RYR3, DMPK, ROS1, KALRN, CSPG4P12, NIBAN3,
DTX1, CFAP69, CD6, CHST12, TNS2, CTB-60B18.6, CGB8, IGSF6, SFXN5, IZUMO4, MS4A6A, ELMOD3, CSPG4, RPAP2, ODF2L, INPP5B, RP11-526D8.7, ZNF808, MYLK3, KRT16, SLFN12L, FGD5P1, CROCCP2, SCNN1B, ACKR1,
IP6K3, ZNF471, TRIM73, ZNF160, AC004381.8, GPR68, NXNL2, SPEF2, ZFPM2, PER1, TMC2, SLC2A5, WTIP, IL21R, HHIPL1, ANKLE1, ZNF236, CYP21A2, CEP89, RABGAP1L, OR5P4P, LILRA2, SHISAL2A, LZTR1, CHRNA7,
ACBD7, GALNT15, PRSS27, ADAM32, CHFR, FAM228B, RP11-44F14.1, ADH1B, TPTEP1, ABCA9, HINFP, DAAM2, DGKI, AC255361.1, POM121L9P, HOGA1, CORIN, ITK, WHAMMP3, PRSS40A, SMG1P7, RP11-124L9.2, CATSPERG, SIRPB1, TCEANC2,
ENTPD1, TMEM91, FBXO44, FXYD1, AMZ1, TMEM182, SHANK1, A4GALT, ACACB, NADSYN1, PHYHD1, REDIC1, POU6F1, ITIH3, CDKL5, GPR155, RP11-848G14.5, SZT2, OVCH2, AC255093.2, FCAR, LMBR1L, RAMP3, RPS6KA5, UNC13C,
ZNF549, KIAA1328, HELB, AMDHD1, GOLGA2P5, HYDIN, ASTN2, PIP5K1C, CYP4A22, CCDC122, RASEF, AC005154.7, ASB3, NPR1, AC139712.2, PPP1R12C, TRPV3, PIGL, EFCAB12, GARRE1, HLA-DQA1, LAT, SORBS1, TMEM212, FGD2
